GO term: (2S)-2-aminobutanoate:2-oxoglutarate transaminase activity
Species: Drosophila melanogaster
Database: Gene Ontology annotations
Description: Catalysis of the reaction: (2S)-2-aminobutanoate + 2-oxoglutarate = 2-oxobutanoate + L-glutamate.
Identifier: GO:0120554
Synonyms: 2-aminobutanoate transaminase activity
Parent terms: is a transaminase activity
Aspect: molecular function
Evidence codes: IEA electronic annotation; ISS sequence or structural similarity

Genes annotated directly (1):
- Got1 (Glutamate oxaloacetate transaminase 1): enables, ISS; IEA
